Organism: Homo sapiens
Source: Enrichr library ARCHS4 TFs Coexp
Set type: genes whose expression correlates most with the named gene across public RNA-seq samples
Resource: http://amp.pharm.mssm.edu/archs4

Genes (299):
LYN, NCF1B, VSIR, TMC6, TAP2, HCG27, CTB-133G6.1, TSC22D4, ARHGEF1, LRRC25, AMPD2, THEMIS2, DOCK2, TLR1, TNFRSF14, IFITM2, FCGR3A, TGFB1, SHKBP1, TMC8, HLA-A, P2RY13, NLRC5, PSD4, CCDC69,
DOCK8, ABTB1, DENND4B, LCP2, LENG8, ALOX5, NCF1C, AC093162.5, CTSS, WDTC1, RASSF2, GNAI2, STXBP2, FRAT1, STK40, PARVG, CSK, NBEAL2, CSNK1G2, DGKZ, RASSF3, AQP9, KCNAB2, RIN3, LILRA2,
AKNA, SH3BP1, PLCB2, SORL1, C11orf21, ZAP70, MLLT6, PPP1R9B, SIGLEC5, COTL1, EML3, PIK3R5, WAS, PPP1R18, GMIP, HK3, INPP5D, FGR, ARAP1, PBX2, ITGAX, EFHD2, LAPTM5, PGGHG, AP5B1,
ARHGAP45, PPM1F, ETS1, TRANK1, NLRC4, LLNLF-173C4.2, GPSM3, IL16, RARA, PACS1, SELPLG, ICAM3, ZDHHC18, SLC6A6, CDC42SE1, WIPF1, LRP10, PPM1M, ARHGAP4, MPEG1, RASSF5, ADGRE3, TNFRSF1B, ATP2A3, FOXO4,
ITGAL, IMPDH1, LFNG, AOAH, VNN2, NLRP1, SIGLEC14, S1PR4, LTK, RASGRP4, ARHGEF18, ZBTB7B, CLEC7A, MCL1, VASP, CCDC88B, CCR3, GRK6, RNF149, SIRPB2, MEFV, ARHGAP9, SPI1, RPS6KA1, NCF1,
MYO9B, C19orf38, SUN2, TYK2, RASA3, LRCH4, BCL6, STAT6, DOK3, STK10, CSF2RB, TBC1D10C, JAK3, EHBP1L1, RAC2, R3HDM4, PRKD2, CORO1A, HRH2, PRKCD, YPEL3, MAP3K3, NOD2, DENND3, PTAFR,
PBXIP1, TAGAP, PTPRC, FPR2, FAM78A, ABCA7, MXD1, CYTH4, APBB1IP, CD53, MNDA, FPR1, TMEM71, MAN2A2, SIPA1, PTPRJ, CD3E, RNF44, ZNF276, KDM6B, TXNIP, MBOAT7, FCN1, MSRB1, SBNO2,
ARHGAP30, RASAL3, TCIRG1, RGS19, XPO6, ATG16L2, EVI2B, PPP6R1, SAP25, RGS14, FCGR3B, FGD3, TAP1, SLC45A4, GRK2, CPPED1, LILRA6, CEACAM3, CHST15, PROK2, SASH3, SLC12A9, PTPN6, LILRA1, PREX1,
ADGRG3, IL6R, ARHGAP27, CXCR1, SECTM1, JAML, MYO1F, FAM157A, ARRB2, PTK2B, VAV1, DIAPH1, MYD88, SMAP2, RNPEPL1, PSTPIP1, TRAPPC14, GBP2, IKZF1, SSH2, STAT5A, NCF4, MMP25, CYTH1, RNF166,
CTDSP2, CTDSP1, CD300LB, MSN, FFAR2, CTD-2207O23.3, ADAM8, SEMA4D, DYSF, GLT1D1, TREM1, DENND1C, UNC13D, AC018755.18, FBRS, LITAF, GIMAP8, NIBAN1, PRMT2IP, LSP1, LILRB3, BTN3A1, CXCR2, TLR8, LIMD2,
HCK, PADI4, ADGRE5, CFP, LDB1, SELL, MOB3A, OR52K3P, SIRPB1, PIK3CD, TNFRSF10C, ARHGAP25, TLN1, FLOT2, MYO1G, DNM2, IQSEC1, NCF2, KLF13, RP11-206L10.2, DEF6, NADK, ITGB2, HCLS1, FAM53B,
IL17RA, HLA-C, RIPOR2, FKBP8, FRAT2, GIMAP1-GIMAP5, CSF3R, RASGRP2, FLI1, HLA-E, RCSD1, DPEP2, NFAM1, PTPRE, HLA-B, LCP1, CYBC1, ADCY7, SLC12A6, HDAC7, BTN3A3, KLF2, RAB43, NCKAP1L

Gene set: STAT5B human tf ARCHS4 coexpression
